Organism: Caenorhabditis elegans
Source: WormEnrichr library GO Molecular Function GeneRIF Predicted zscore
Set type: genes predicted for the term from their co-expression with genes already linked to it

Genes (200):
F15E6.4, arx-5, F41G3.18, pals-19, M02B7.2, R09F10.1, Y54G2A.49, prdx-6, C18D11.6, srlf-30, mtq-2, klo-1, ndua-7, nlp-39, F10A3.17, hpo-38, Y38E10A.24, skr-4, ZK930.2, C33H5.13, cnc-4, pvf-1, C37A5.3, his-71, C13A10.1,
R12E2.13, F59B1.2, nssp-81, F09E10.1, C14A6.10, H04D03.6, ulp-3, C34F11.8, W02D9.7, F35H10.5, cnc-7, Y59C2A.1, dct-8, spp-14, gst-15, Y54G2A.7, F56D6.8, mtl-1, mrpl-20, tag-96, emre-1, Y46H3A.4, rpl-38, D1086.9, Y38C1AA.6,
C16C4.18, C56A3.10, T12D8.5, Y53F4B.14, Y71F9AR.4, acs-21, W08A12.2, Y51A2D.21, spi-2, nspg-8, nssp-4, F13H10.6, F29A7.6, R02D5.10, srlf-12, fipr-22, W03C9.5, sbp-1, C37A5.6, tba-7, Y11D7A.10, dct-7, clec-147, F53A9.9, rplp-2.1,
lmtr-2, txt-17, H12I13.6, Y39A3CL.3, djr-1.2, H06I04.6, agt-1, tmie-1, F58D5.2, hil-1, sid-2, thn-1, T12D8.10, mrps-16, his-35, nlp-29, ddp-1, F55B11.4, T26H5.4, zip-10, ilys-2, did-2, moa-2, nhr-142, spp-1,
hizr-1, F49E8.6, fau-1, F14D2.5, tag-281, nlp-34, dyf-3, K06B9.6, C37A5.5, acbp-6, rps-29, thn-2, F53E10.1, bigr-1, dhs-26, C35D10.17, znf-593, mpk-2, nadk-1, T20D3.6, rpl-37.1, Y41C4A.8, rpb-11, cnc-2, mxl-2,
arrd-11, B0454.5, cox-17, C25G4.2, F35D11.4, Y48G1A.7, ZC416.2, rps-25, alkb-7, M60.4, Y54G2A.18, romo-1, K10B3.1, caap-1, F56D6.9, vps-2, cnb-1, spex-3, rps-21, nlp-28, nhr-274, rps-27, F26G1.2, Y25C1A.14, cox-6C,
math-39, tag-209, M199.9, C35B1.4, Y119D3B.21, Y95B8A.6, fipr-24, Y116A8C.10, ZK550.6, dod-3, hpo-18, nlp-2, alh-2, F15B9.10, C54C8.12, Y71F9B.1, gst-24, Y37D8A.19, M02B7.7, nape-1, drd-50, nlp-27, F15E6.3, Y110A2AL.3, F40H6.6,
Y39B6A.5, hsp-16.21, cnc-8, nmad-1, cup-2, F18G5.6, C35B1.5, gtf-2A2, C17E7.12, mrps-28, K11H12.1, Y110A2AL.9, ins-29, W02D9.6, ilys-3, C42D8.1, Y102A5C.36, sra-14, rpl-37.2, Y110A2AL.2, acbp-1, glrx-10, Y66D12A.6, F08D12.3, Y38F2AL.6

Gene set: copper ion binding (GO:0005507)
